Organism: Drosophila melanogaster
Source: Alliance of Genome Resources disease annotations
Evidence codes: IEA electronic annotation

Associated genes (6):
- AGBE (1,4-Alpha-Glucan Branching Enzyme): implicated, CEA (TI{TI}Agbe<FCM>) PMID:31784520; CEA (TI{TI}Agbe<FCF>) PMID:31784520; CEA (P{TRiP.GL00708}unspecified) PMID:31784520; 1 more
- Alas (Aminolevulinate synthase): marker via orthology, IEA based on Alas1 (Rno)
- Hmbs (Hydroxymethylbilane synthase): implicated via orthology, IEA based on HMBS (Hsa)
- Irp-1A (Iron regulatory protein 1A): implicated, CEA (P{KK105828}unspecified) PMID:31784520; CEA (Irp-1A<KO>) PMID:31784520
- Ppox (Protoporphyrinogen oxidase): implicated, CEA (P{UAS-Ppox.RNAi.U}unspecified) PMID:31784520
- Urod (Uroporphyrinogen decarboxylase): implicated, CEA (P{UAS-Urod.RNAi.U}unspecified) PMID:31784520 | marker via orthology, IEA based on Urod (Rno)

Further genes annotated to more specific terms (11):
CG31121, CG7140, ClpX, Coprox, FeCH, Pbgs, spo, spok, Uros1, Uros2, Zw

Disease: porphyria
An inherited metabolic disorder that involves certain enzymes in the heme bio-synthetic pathway resulting in the overproduction and accumulation of the porphyrins.
Identifier: DOID:13268
Synonyms: disorder of porphyrin and hem metabolism; disorder of porphyrin metabolism; hematoporphyria; porphyrias; porphyrin disorder; porphyrin disorders
Parent terms: is a inherited metabolic disorder
Child terms with annotated genes: cutaneous porphyria (4); acute porphyria (15); Hepatic Porphyrias (13)
